# Pain

Organism: Homo sapiens
Source: Rat Genome Database disease ontology annotations
Further genes annotated only to more specific terms: 395
Evidence codes: EXP inferred from experiment; IAGP association of genotype and phenotype; IDA direct assay; ISO sequence orthology

An unpleasant sensation induced by noxious stimuli which are detected by NERVE ENDINGS of NOCICEPTIVE NEURONS.

Genes annotated directly (113):
- ABCA4 (ATP binding cassette subfamily A member 4): IAGP from ClinVar PMID:11017087
- ABCB1 (ATP binding cassette subfamily B member 1): ISO from CTD PMID:28193520
- ABCG8 (ATP binding cassette subfamily G member 8): IAGP from ClinVar PMID:11099417
- ACE (angiotensin I converting enzyme): ISO PMID:18555989
- ADM (adrenomedullin): EXP from CTD PMID:17043245
- AIF1 (allograft inflammatory factor 1): ISO PMID:18186080
- AKT1 (AKT serine/threonine kinase 1): EXP from CTD PMID:17084039
- ALB (albumin): EXP from CTD PMID:4126124
- ALOX5 (arachidonate 5-lipoxygenase): ISO PMID:19580807
- AQP1 (aquaporin 1 (Colton blood group)): EXP from CTD PMID:20018876
- ASAH1 (N-acylsphingosine amidohydrolase 1): IAGP from ClinVar PMID:25741868
- AVP (arginine vasopressin): EXP from CTD PMID:2271928
- BDKRB1 (bradykinin receptor B1): EXP from CTD PMID:20152050; ISO PMID:17988733
- BDKRB2 (bradykinin receptor B2): EXP from CTD PMID:20152050
- BDNF (brain derived neurotrophic factor): ISO PMID:20452292
- CACNA2D1 (calcium voltage-gated channel auxiliary subunit alpha2delta 1): EXP from CTD PMID:17088553
- CASP1 (caspase 1): ISO PMID:19853379
- CCK (cholecystokinin): ISO PMID:17157334
- CCKBR (cholecystokinin B receptor): ISO PMID:16527403
- CCL2 (C-C motif chemokine ligand 2): ISO PMID:18419759
- CCL22 (C-C motif chemokine ligand 22): ISO PMID:11438578
- CCL5 (C-C motif chemokine ligand 5): ISO PMID:11438578
- CCR2 (C-C motif chemokine receptor 2): ISO PMID:18419759; ISO PMID:23185004
- CLCN7 (Cl-/H+ antiporter 7): ISO PMID:11846422
- CNR1 (cannabinoid receptor 1): EXP from CTD PMID:19193902; ISO PMID:19661434
- CNR2 (cannabinoid receptor 2): ISO PMID:19409856
- COL17A1 (collagen type XVII alpha 1 chain): IAGP from ClinVar PMID:25741868
- COL1A2 (collagen type I alpha 2 chain): IAGP from ClinVar PMID:10027910
- COL5A1 (collagen type V alpha 1 chain): IAGP from ClinVar PMID:25741868
- COMT (catechol-O-methyltransferase): EXP from CTD PMID:20561508; ISO PMID:17084978 | severity, IAGP PMID:24290452
- CRH (corticotropin releasing hormone): EXP from CTD PMID:16495007
- CSF2 (colony stimulating factor 2): EXP from CTD PMID:8622042
- CSF3 (colony stimulating factor 3): EXP from CTD PMID:10864982
- CX3CR1 (C-X3-C motif chemokine receptor 1): ISO PMID:20736819
- CXCL12 (C-X-C motif chemokine ligand 12): ISO PMID:11438578
- CYC1 (cytochrome c1): IAGP from ClinVar PMID:28492532
- DISC1 (DISC1 scaffold protein): EXP from CTD PMID:20561508
- DRD2 (dopamine receptor D2): EXP from CTD PMID:15996639
- EDA (ectodysplasin A): IAGP from ClinVar PMID:16583127
- EDN1 (endothelin 1): EXP from CTD PMID:19429182
- GALNS (galactosamine (N-acetyl)-6-sulfatase): IAGP from ClinVar PMID:15235041
- GCH1 (GTP cyclohydrolase 1): EXP from CTD PMID:19081190
- GLA (galactosidase alpha): ISO PMID:29563343 | treatment, ISO PMID:29563343
- GNAQ (G protein subunit alpha q): IAGP from ClinVar PMID:23656586
- GRIN1 (glutamate ionotropic receptor NMDA type subunit 1): EXP from CTD PMID:18155693
- H3-3B (H3.3 histone B): IAGP from ClinVar PMID:28492532
- HCRT (hypocretin neuropeptide precursor): EXP from CTD PMID:16202530
- HGF (hepatocyte growth factor): EXP from CTD PMID:26000320
- HNF1A (HNF1 homeobox A): IAGP from ClinVar PMID:25741868
- HOXD1 (homeobox D1): EXP from CTD PMID:21151121
- HRH1 (histamine receptor H1): EXP from CTD PMID:12128009
- HTR1A (5-hydroxytryptamine receptor 1A): EXP from CTD PMID:12595749; ISO PMID:21945716
- HTR1B (5-hydroxytryptamine receptor 1B): ISO PMID:16165284
- HTR2C (5-hydroxytryptamine receptor 2C): ISO PMID:17451674
- HTR3B (5-hydroxytryptamine receptor 3B): EXP from CTD PMID:17600820
- HTR7 (5-hydroxytryptamine receptor 7): EXP from CTD PMID:17600820
- IFNA2 (interferon alpha 2): EXP from CTD PMID:8759893
- IL18 (interleukin 18): ISO PMID:19853379
- IL1RN (interleukin 1 receptor antagonist): EXP from CTD PMID:15317861
- IL2 (interleukin 2): EXP from CTD PMID:12421473
- IL33R (interleukin 33 receptor): EXP from CTD PMID:40097042
- IL6ST (interleukin 6 cytokine family signal transducer): IDA PMID:20626857
- KCNA1 (potassium voltage-gated channel subfamily A member 1): IAGP from ClinVar PMID:28492532
- KIF1B (kinesin family member 1B): IAGP from ClinVar PMID:25741868
- KNG1 (kininogen 1): EXP from CTD PMID:10445233
- NGF (nerve growth factor): ISO PMID:19103210 | treatment, IDA PMID:17905097
- NGFR (nerve growth factor receptor): ISO PMID:20060234
- NOS3 (nitric oxide synthase 3): ISO PMID:18079061
- NPPA (natriuretic peptide A): EXP from CTD PMID:13679232
- NPPB (natriuretic peptide B): EXP from CTD PMID:27687165
- NPR1 (natriuretic peptide receptor 1): EXP from CTD PMID:27687165
- NRG1 (neuregulin 1): EXP from CTD PMID:20561508
- NTSR1 (neurotensin receptor 1): EXP from CTD PMID:20727387
- OAT (ornithine aminotransferase): IAGP from ClinVar PMID:25741868
- OPRD1 (opioid receptor delta 1): ISO PMID:12710986
- OPRK1 (opioid receptor kappa 1): EXP from CTD PMID:9463367
- OPRM1 (opioid receptor mu 1): ISO PMID:12710986
- OXT (oxytocin/neurophysin I prepropeptide): EXP from CTD PMID:17420069; ISO PMID:17664006
- PDYN (prodynorphin): EXP from CTD PMID:17670969
- PENK (proenkephalin): EXP from CTD PMID:15833551
- PHIP (PHIP subunit of CUL4-Ring ligase complex): IAGP from ClinVar PMID:25741868
- PLCB1 (phospholipase C beta 1): EXP from CTD PMID:16405873
- PNOC (prepronociceptin): EXP from CTD PMID:19231294
- POMC (proopiomelanocortin): EXP from CTD PMID:20084599; ISO PMID:17223201
- PPARG (peroxisome proliferator activated receptor gamma): ISO PMID:18387855
- PPP1R9A (protein phosphatase 1 regulatory subunit 9A): treatment, ISO PMID:20359166
- PRKG1 (protein kinase cGMP-dependent 1): ISO PMID:12384231
- PROKR1 (prokineticin receptor 1): EXP from CTD PMID:16793879
- PTGS1 (prostaglandin-endoperoxide synthase 1): ISO PMID:17942724; ISO PMID:18637715
- PTGS2 (prostaglandin-endoperoxide synthase 2): ISO PMID:18497304; ISO PMID:18637715 | susceptibility, IAGP PMID:19773451
- PTN (pleiotrophin): severity, ISO PMID:20826137
- PYROXD1 (pyridine nucleotide-disulphide oxidoreductase domain 1): IAGP from ClinVar PMID:25741868
- RTN2 (reticulon 2): IAGP from ClinVar PMID:25741868
- RYR1 (ryanodine receptor 1): IAGP from ClinVar PMID:16835904
- SCNN1G (sodium channel epithelial 1 subunit gamma): IAGP from ClinVar PMID:12473862
- SELENON (selenoprotein N): IAGP from ClinVar PMID:25741868
- SLC6A1 (solute carrier family 6 member 1): ISO PMID:17918738
- SLC9A1 (solute carrier family 9 member A1): EXP from CTD PMID:19248819
- SPOP (speckle type BTB/POZ protein): IAGP from ClinVar PMID:25741868
- TAC1 (tachykinin precursor 1): EXP from CTD PMID:10445233; ISO PMID:17493276
- TACR1 (tachykinin receptor 1): ISO PMID:18407414
- TACR3 (tachykinin receptor 3): ISO PMID:19093101
- TJP1 (tight junction protein 1): ISO PMID:19319146
- TLR2 (toll like receptor 2): ISO PMID:24204973
- TLR4 (toll like receptor 4): ISO PMID:18662331
- TNF (tumor necrosis factor): EXP from CTD PMID:18582539
- TNFRSF1A (TNF receptor superfamily member 1A): ISO PMID:21248590
- TRH (thyrotropin releasing hormone): EXP from CTD PMID:6409194
- TRPA1 (transient receptor potential cation channel subfamily A member 1): EXP from CTD PMID:20601631
- TRPV1 (transient receptor potential cation channel subfamily V member 1): EXP from CTD PMID:16996476 | treatment, ISO PMID:22998799
- VIP (vasoactive intestinal peptide): EXP from CTD PMID:9920454
- XYLT2 (xylosyltransferase 2): IAGP from ClinVar PMID:26027496
- ZFYVE26 (zinc finger FYVE-type containing 26): IAGP from ClinVar PMID:18394578

Genes annotated directly: IAGP from ClinVar (6):
COL2A1, COQ8B, PUF60, RPS6KA3, STAG2, ZBTB18

Identifier: DOID:9000641
Synonyms: Ache; aches; Burning Pain; burning pains; Crushing Pain; Crushing Pains
Parent terms: is a Neurologic Manifestations
Child terms with annotated genes: paroxysmal extreme pain disorder (3); familial episodic pain syndrome (3); Headache (77); Nociceptive Pain (15); Hyperalgesia (215); Renal Colic (2); Eye Pain (1); Neck Pain (3); Chest Pain (53); Facial Pain (1); Postoperative Pain (3); Intractable Pain (1); INTELLECTUAL DEVELOPMENTAL DISORDER WITH GASTROINTESTINAL DIFFICULTIES AND HIGH PAIN THRESHOLD (1); Referred Pain (1); Painful Neuropathy (10); Musculoskeletal Pain (49); Abdominal Pain (42); Hypoalgesia (2); Neuralgia (63); Arthralgia (47); Back Pain (18); Cancer Pain (7); Acute Pain (1); Pelvic Pain (5); Flank Pain (1); Chronic Pain (20)
